Compound: chloroxine
Species: Homo sapiens
Database: DSigDB
Evidence: ChEMBL activity

Targets (7):
- ATAD5 (ATPase family AAA domain containing 5): Potency 2310.0 nM
- EHMT2 (euchromatic histone lysine methyltransferase 2): Potency 39810.7 nM
- HTT (huntingtin): Potency 8912.5 nM
- KDM4A (lysine demethylase 4A): Potency 28183.8 nM
- KDM4E (lysine demethylase 4E): Potency 14125.4 nM
- OPRK1 (opioid receptor kappa 1): IC50 4560.0 nM
- TP53 (tumor protein p53): Potency 3162.3 nM
